Organism: Homo sapiens
Source: miEAA, miRWalk GO mature

microRNAs (21):
hsa-miR-125b-5p, hsa-miR-195-5p, hsa-miR-29b-3p, hsa-miR-106b-5p, hsa-miR-185-5p, hsa-miR-330-3p, hsa-miR-484, hsa-miR-1-3p, hsa-miR-93-3p, hsa-miR-224-5p, hsa-miR-608, hsa-miR-324-5p, hsa-miR-338-3p, hsa-miR-29a-3p, hsa-miR-326, hsa-miR-29c-3p, hsa-miR-375-3p, hsa-miR-331-3p, hsa-miR-216a-5p, hsa-miR-9-5p, hsa-miR-137-3p

microRNA set: GO0060684 epithelial mesenchymal cell signaling
